# Methylmalonic aciduria due to transcobalamin receptor defect

Organism: Homo sapiens
Source: Orphanet rare diseases and associated genes

Methylmalonic aciduria due to transcobalamin receptor defect is a rare metabolite absorption and transport disorder characterized by a moderate increase of methylmalonic acid (MMA) in the blood and urine due to decreased cellular uptake of cobalamin resulting from decreased transcobalamin receptor function. Patients are usually asymptomatic however, screening reveals increased C3-acylcarnitine and MMA in plasma. Serum homocysteine levels may vary from normal to moderately elevated and retinal vascular occlusive disease, resulting in severe visual loss, has been reported.

Associated genes (1):
- CD320 (CD320 molecule): disease-causing germline mutation(s), PMID:20524213

Identifier: ORPHA:280183
Parent terms: is a Disorder of cobalamin metabolism and transport
